GO term: inositol-1,4,5-trisphosphate 6-kinase activity
Species: Arabidopsis thaliana
Database: Gene Ontology annotations
Description: Catalysis of the reaction: 1D-myo-inositol 1,4,5-trisphosphate + ATP = 1D-myo-inositol 1,4,5,6-tetrakisphosphate + ADP + H+.
Identifier: GO:0000823
Parent terms: is a inositol trisphosphate kinase activity
Aspect: molecular function
Evidence codes: IDA direct assay; IEA electronic annotation

Genes annotated directly (2):
- IPK2BETA (inositol polyphosphate kinase 2 beta): enables, IDA PMID:12226109; IDA PMID:25846941; IEA
- IPK2a (inositol polyphosphate kinase 2 alpha): enables, IDA PMID:12226109; IDA PMID:25846941; IEA
